Transcription factor: TSHZ1 (teashirt zinc finger homeobox 1)
Species: Homo sapiens
Database: ChEA3 tissue library, lung
Content: genes co-expressed with the factor in samples of this tissue

Co-expressed genes (300):
DCAF11, GDI2P2, SCT, AC016724.6, AC006539.6, SNRPGP10, KCNQ1, RSPO4, HMGN2P39, CTC-512J14.1, RP11-144C9.1, RP11-118D22.3, XKR7, CTD-2062O1.1, NCAM1, RP11-489M13.3, CRMP1, PDZD4, HMX2, KCNH2, DPYSL3, BATF2, ACTL6B, POLDIP3, GOT2P3,
HOXC4, CHRNB2, HMX3, RP11-302F12.1, FBXL16, RPSAP27, HPCA, RP1-241P17.4, PSD2, RIMBP2, RP11-67P15.1, STIMATE, POU2AF2, RP11-72H11.1, DPYSL5, LZTS1, KIF1A, RPL12P18, RP11-732A19.1, CYCSP11, RP11-34H11.6, TRBV1, RP11-305M3.2, RP4-604G5.3, UBE2J2,
SLX9P1, SCRT2, RCOR2, SRL, POU2F3, CDK5R2, HES6, PHF21A, SEPTIN3, AZGP1P1, FOXN4, ANXA2R, ZNF574, PDE6G, SYNDIG1, SEMA6C, GAB2, RAB39A, IL17RB, RP11-1E1.2, RBM38, SIGIRR, DRD2, RASD2, SCGB1D2,
LRRC14B, RP11-501C14.9, CASC3, ASCL2, RP11-895M11.2, OLIG1, CCR12P, DGKZ, CBFA2T2, FNDC5, TAMALIN, CELF3, SUMO2P1, OGDHL, KCNJ4, KCNC1, SOBP, ABBA01000934.1, RPS15AP12, F8A3, ESPN, PPM1E, NSG1, SLIT1, RBM17P4,
VPS37B, PDZRN3, BANP, RIMS3, SCRT1, ENOPH1, TRAJ22, CCDC92B, SOWAHA, RP11-113C12.2, SH2D6, STMN3, SKOR1, TMEM121B, RUNDC3A, CPLX3, RP11-240E2.2, MYT1, UBE2QL1, TSPOAP1, TPGS1, AVIL, SHISA7, HEPACAM2, LRRC14,
NHLH1, ARHGAP20, AC152010.1, IGSF21, MYCN, RBM8B, ZNF875, CBFA2T3, HAPLN3, SV2A, CLIC3, LMBR1L, DSCAML1, BRSK2, MYB, CACNA1B, ARNT2, CTA-246H3.11, AP000797.2, PLEKHG5, PSMD7P1, RP11-368M16.6, AC006509.4, RPL5P20, MARK2P10,
PYGO2, USP28, RP11-29O6.2, INSM1, RP11-635O16.1, RPL23P4, RCBTB1, STIMATE-MUSTN1, RP1-302G2.5, GRM2, IGBP1P1, RP11-152F13.10, NKAIN1, HS6ST3, ITPK1, TMEM151B, HNRNPK, RBM17, CDKN1C, SYK, RPS20P22, KCNA2, DHRS13, BTBD17, MFNG,
RP11-598P20.5, ALKBH5, TRAJ11, FAM222A, BX255923.2, NFKBIL1, RPL5P7, RPL31P33, RP11-555K2.2, TNRC6C, PDE2A, DLGAP3, HOXA9, DDX1, CCDC188, CRIPTO3, BMX, GPC2, GPR12, HERC2, UBXN1, ABHD8, TRAJ4, ARHGAP4, SUMO2P10,
RP11-15J10.1, NGB, RAB39B, SLC1A4, SPSB4, CLN8, TMEM179, DNAJC14, NXPH4, GNB1, CUX2, RND3, TMEM132C, TUBB2B, OR13I1P, COL11A2, HOXC6, LHFPL7, TRAJ12, FEZF1, CDH22, VWA5B2, RP4-764D2.1, SNRPGP12, MTCO2P12,
IGKV2OR2-10, DEFA6, GDAP1L1, REC8, PCMTD2, TNNI1, EPCIP, RP11-834C11.12, RPS26P55, CYP2U1, SUGP2, B4GALNT4, UBE2F-SCLY, ACSS1, MX2, ADAM22, BAZ2A, MEX3A, HOXB2, MADD, SNRPGP2, FYN, PSD, ZMIZ1, OR14A16,
HOXA10, PHF10, CADM1, HLA-P, CAMKV, SH3GL2, PEX5L, KIF5C, CTNNA2, RNF38, TMEM161A, NRXN2, FAM171A1, SETBP1, NMU, BMP7, RTL5, FXYD6, MYBPC2, AC098614.1, PHF1, GPRASP1, SYN1, SMAD4, COL9A3,
SLAIN1, KLHDC8A, MCF2L, RP11-382N13.1, GIMAP6, FAT3, SLC25A6P2, SLC35E2B, AC245015.1, DCHS1, FOXO3, SALL2, TMEM229A, HNRNPUL2, SRP72, CDK5R1, HCN3, LINGO1, SNRPCP9, CNTFR, DACH1, APBB2, RGL1, SMAD9, MARK3
